Organism: Drosophila melanogaster
Source: FlyEnrichr library KEGG 2019
Set type: genes taking part in a curated pathway

Genes (65):
- Ugt36A1 (UDP-glycosyltransferase family 36 member A1)
- Ugt316A1 (UDP-glycosyltransferase family 316 member A1)
- Ak1 (Adenylate kinase 1)
- CG3788 (uncharacterized protein)
- Ugt36E1 (UDP-glycosyltransferase family 36 member E1)
- AOX1 (Aldehyde oxidase 1)
- Fmo-1 (Flavin-containing monooxygenase 1)
- GstD7 (Glutathione S transferase D7)
- Ugt36D1 (UDP-glycosyltransferase family 36 member D1)
- Ugt49B2 (UDP-glycosyltransferase family 49 member B2)
- GstO1 (Glutathione S transferase O1)
- CG8353 (uncharacterized protein)
- GstE1 (Glutathione S transferase E1)
- CG8360 (uncharacterized protein)
- dUTPase (Deoxyuridine triphosphatase)
- RnrL (Ribonucleoside diphosphate reductase large subunit)
- CG6330 (uncharacterized protein)
- Ugt37B1 (UDP-glycosyltransferase family 37 member B1)
- CG8349 (uncharacterized protein)
- Ugt37D1 (UDP-glycosyltransferase family 37 member D1)
- shps (sheepish)
- Ugt301D1 (UDP-glycosyltransferase family 301 member D1)
- AOX2 (Aldehyde oxidase 2)
- Mgstl (Microsomal glutathione S-transferase-like)
- bur (burgundy)
- GstD9 (Glutathione S transferase D9)
- l(2)k01209 (lethal (2) k01209)
- ras (raspberry)
- Aldh-III (Aldehyde dehydrogenase type III)
- Est-P (Esterase P)
- GstE9 (Glutathione S transferase E9)
- Ugt35D1 (UDP-glycosyltransferase family 35 member D1)
- Ugt49C1 (UDP-glycosyltransferase family 49 member C1)
- Nlg4 (Neuroligin 4)
- GstE7 (Glutathione S transferase E7)
- betaGlu (beta glucuronidase)
- Ugt36F1 (UDP-glycosyltransferase family 36 member F1)
- Ugt37C1 (UDP-glycosyltransferase family 37 member C1)
- alpha-Est2 (alpha-Esterase-2)
- Ugt37A3 (UDP-glycosyltransferase family 37 member A3)
- GstE3 (Glutathione S transferase E3)
- CG15117 (uncharacterized protein)
- pyd3 (pyd3)
- GstS1 (Glutathione S transferase S1)
- GstE6 (Glutathione S transferase E6)
- su(r) (suppressor of rudimentary)
- AOX3 (Aldehyde oxidase 3)
- Est-6 (Esterase 6)
- GstE2 (Glutathione S transferase E2)
- CG15547 (uncharacterized protein)
- Ugt37A1 (UDP-glycosyltransferase family 37 member A1)
- GstD10 (Glutathione S transferase D10)
- CG8891 (uncharacterized protein)
- Ugt37A2 (UDP-glycosyltransferase family 37 member A2)
- GstD11 (Glutathione S transferase D11)
- awd (abnormal wing discs)
- Adh (Alcohol dehydrogenase)
- gfzf (GST-containing FLYWCH zinc-finger protein)
- Ugt37C2 (UDP-glycosyltransferase family 37 member C2)
- GstE8 (Glutathione S transferase E8)
- RnrS (Ribonucleoside diphosphate reductase small subunit)
- Ugt49B1 (UDP-glycosyltransferase family 49 member B1)
- GstE5 (Glutathione S transferase E5)
- GstE4 (Glutathione S transferase E4)
- AOX4 (Aldehyde oxidase 4)

Gene set: Drug metabolism
